OR51L1 (Homo sapiens): relations recorded in curated interaction databases

OR51L1 interacts with RNF123 (BioGRID) [PMID 29676528].